Disease: Demyelination
Species: Homo sapiens
Database: DisGeNET, curated associations
UMLS: C0011304
Class: Pathologic Function

Associated genes (8):
- IGF1 (insulin like growth factor 1): score 0.30; CTD; 1 papers
- MAT1A (methionine adenosyltransferase 1A): score 0.30; CTD; 1 papers
- MBP (myelin basic protein): score 0.30; CTD; 1 papers
- MOG (myelin oligodendrocyte glycoprotein): score 0.30; CTD; 2 papers
- PMP22 (peripheral myelin protein 22): score 0.30; CTD; 1 papers
- PRRX1 (paired related homeobox 1): score 0.30; CTD; 1 papers
- TP53 (tumor protein p53): score 0.30; CTD; 1 papers
- SIRT1 (sirtuin 1): score 0.30; CTD; 1 papers
